axonal spine
Sus scrofa, Gene Ontology annotations

A spine that originates from the axon, usually from the initial segment.

Identifier: GO:0044308
Synonyms: axon spine
Parent terms: is a neuron spine; part of axon
Aspect: cellular component
Evidence codes: IEA electronic annotation

Genes annotated directly (1):
- SLC9A6 (solute carrier family 9 member A6): located in, IEA
